# Monoclonal B-Cell Lymphocytosis

Organism: Homo sapiens
Source: Harmonizome dataset DisGeNET Gene-Disease Associations
Set type: disease
Association: gene-disease associations curated from genetic association studies
Measurement: genetic association by data aggregation from genome-wide association and other genetic association studies

Genes (42):
AICDA, BCL2, BCL6, CCR6, CD19, CD22, CD274, CD38, CD79B, CDK6, CLEC12A, COLEC10, CXCR5, HM13, IGF2BP1, IGH, IL2, IL21, IL22, IMMP1L, IMPA1, ITGA4, JAK2, KRT20, LAIR1,
LEF1, LOC102723407, LOC102724971, MBL2, MME, MS4A1, NOTCH1, NOTCH2, NTF3, PIK3C2B, SELL, SIM1, SPN, TNF, TP53, VIM, XPO1

Link: https://www.disgenet.org/browser/0/1/0/C2698259
